# hsa-miR-1274a

Organism: Homo sapiens
Source: Harmonizome dataset MiRTarBase microRNA Targets
Set type: microRNA
Association: target gene-microRNA associations from low-throughput or high-throughput microRNA targeting studies
Measurement: association by data aggregation

Genes (7):
GPAM, MYH10, C1QBP, CTC1, PBX4, ARPC1A, RPS23

Link: http://mirtarbase.mbc.nctu.edu.tw/php/detail.php?mirtid=MIRT035838
